Organism: Canis lupus familiaris
Source: miRDB v6.0
Method: targets predicted by MirTarget, scored from 50 to 100; a score above 80 is most likely real

Predicted targets, score 80 to 90 (148):
ABCD2 ADGRL2 AK5 ANKHD1 ANKMY2 ANKRD50 ANO4 ATG12 ATP6V1D ATRN B4GAT1 BLTP1 BTAF1 BTBD8 C32H4orf54 C37H2orf69 CA2 CAMTA1 CAPRIN1 CARF CASP7 CAV2 CBLB CBLN1 CCDC170
CCDC172 CCNL2 CDRT4 CHST7 CLEC19A COX16 CPEB2 CRTC2 CUL3 DHX15 DZIP1L EIF3A EOMES ERBB4 FAS FGF12 FGF14 FMR1 FNBP1L GABRG1 GCNT1 GLCE GLRX GNG10 GRM5
GRPEL2 H3-3B HOXB5 HSPA9 IFTAP IL6R ILDR2 INTU JARID2 LPAR1 MAGOHB MAP3K1 MAP3K2 MAPK1IP1L MARCKSL1 MEF2C MFHAS1 MFN1 MIA2 NAA16 NAALADL2 NCOA1 NGLY1 NLGN4X NRXN1
OCIAD1 ORMDL1 PCDH18 PDPK1 PEX11A PFDN6 PFKFB2 PGRMC2 PIP4K2B PKIA PLPBP PNRC1 PPM1K PPP1R12A PRDM1 PRTG PTGS1 RAD17 RAD21 RALYL RASEF RGS22 RGS8 RNF144B ROBO2
SATB2 SDHD SEC23IP SERINC5 SHROOM2 SLC12A1 SLC16A6 SLC35A5 SLC38A1 SNAP29 SNRPC SPATA18 SPOPL SPSB4 SPTLC1 SSH2 STEAP2 STT3B SUN3 TBC1D23 TECRL TENT4B TFPI2 TMED5 TMEM135
TMEM154 TMEM245 TMEM263 TMEM38B TNRC6C TOX TPC3 TRAPPC6B TRIL TRIM63 UBE2D1 UBXN2A UTY VKORC1L1 YARS2 ZBTB16 ZBTB18 ZBTB43 ZC3H13 ZCCHC9 ZMYM2 ZNF319 ZNF469

Predicted targets, score 90 to 100 (109):
TOP1, CDC40, MYCT1, CNN2, STX12, AUTS2, CLEC7A, FRA10AC1, PPM1D, INTS6, BMP2K, LPP, AGAP1, GPR180, SCAI, LRPPRC, PCMTD2, COX11, WBP2, PKP4, PDE7A, CHST10, ABCC11, SOCS6, RRAS2,
NOL4, FBXO5, AUH, CSNK1G3, ZNF782, CALCRL, TNFAIP6, KCNQ5, SEC23A, B3GALT2, TAB3, SWT1, ALDH1A2, CCNH, MAB21L2, KLHL28, BLCAP, UBA6, PPP4R4, HMGB2, NAP1L5, NEK6, SLC6A14, MTFMT, GAP43,
KLF3, ENTPD5, SNX5, TMEM150C, SFT2D1, BEND6, NUAK2, CCNT2, TUBGCP5, RPRD2, CTCF, ZNF287, LOC100682968, NEK7, VCAN, CRLF3, MRC1, REPS2, ELF5, MIGA1, SEC24A, TM9SF3, CLDN12, STK4, ELF2,
PDIA6, MTF1, OSBPL8, DNAJC6, SESN3, SEMA6D, RUFY2, CHUK, ARHGAP20, ATP11C, NUFIP2, UBE2R2, MCFD2, KATNAL1, VGLL3, ABHD18, TMPO, FAM234B, SOWAHC, KPNA4, KLHDC1, PDE4B, C35H6orf62, CNR1, FGD4,
KDM6A, SAMD8, SLC35D2, STAT5B, TMEM131L, TJP1, WBP4, FNIP2, STARD3NL

Transcript models since retired from RefSeq, score 80 or more (462):
XM_005627035 XM_014119573 XM_005617247 XM_005634574 XM_014111097 XM_005626459 XM_005641777 XM_005635331 XM_005632282 XM_005627037 XM_542300 XM_005626103 XM_005639820 XM_005626917 XM_844823 XM_005617209 XM_014113203 XM_014111094 XM_014111764 XM_014114403 XM_535606 XM_014111787 XM_014111323 XM_014115219 XM_014117522
XM_014112796 XM_005636119 XM_532891 XM_014108789 XM_005635613 XM_014116559 XM_014109183 XM_850778 XM_539054 XM_005635617 XM_014119628 XM_005638062 XM_014106778 XM_014121401 XM_014117117 XM_014109736 XM_005631715 XM_005637654 XM_005625012 XM_003432014 XM_014117771 XM_014114406 XM_014111320 XM_014110767 XM_014119630
XM_541828 XM_005621404 XM_547086 XM_014116169 XM_005621901 XM_843419 XM_014107955 XM_005641552 XM_005639938 XM_014106789 XM_005627499 XM_014112775 XM_014115223 XM_014112234 XM_005637155 XM_005622378 XM_014115864 XM_005641005 XM_005633820 XM_534599 XM_014106786 XM_014115504 XM_005623203 XM_014106909 XM_005634958
XM_014114842 XM_014114396 XM_014106750 XM_014122108 XM_014111096 XM_005619549 XM_005618143 XM_014114806 XM_005637656 XM_014112915 XM_005635330 XM_014116054 XM_005629168 XM_005621403 XM_542756 XM_535503 XM_005634649 XM_848323 XM_544407 XM_014119631 XM_014111109 XM_005618245 XM_014106853 XM_005625347 XM_531700
XM_005617402 XM_005637546 XM_005638058 XM_014115222 XM_005618657 XM_014111324 XM_014118234 XM_014110770 XM_005623386 XM_014110204 XM_005634339 XM_014110038 XM_014110861 XM_014110631 XM_014106498 XM_014112848 XM_014109735 XM_014114401 XM_014110568 XM_014109282 XM_548883 XM_014116057 XM_005620819 XM_005615822 XM_014122736
XM_005618655 XM_538165 XM_014111321 XM_014109010 XM_005627673 XM_014117919 XM_014106905 XM_005615843 XM_005622916 XM_014106779 XM_005619532 XM_540457 XM_005631964 XM_005641007 XM_014116053 XM_014114402 XM_014114596 XM_014122762 XM_005635495 XM_014113704 XM_014111721 XM_547436 XM_014118027 XM_005617401 XM_857973
XM_005634340 XM_014113229 XM_014111788 XM_014117068 XM_014111761 XM_014115866 XM_014114398 XM_005635909 XM_005633380 XM_005641006 XM_014106711 XM_005617094 XM_856735 XM_014117512 XM_014114394 XM_005622307 XM_005631120 XM_545359 XM_014109514 XM_005621402 XM_014114415 XM_005638382 XM_005639166 XM_014115889 XM_014116110
XM_005618124 XM_005634847 XM_014115478 XM_843457 XM_014113430 XM_014113785 XM_014112600 XM_005639818 XM_014106782 XM_014115220 XM_005625010 XM_014112238 XM_005631784 XM_005625008 XM_848686 XM_005638494 XM_014116170 XM_005641551 XM_014112608 XM_014111763 XM_005629173 XM_014121337 XM_014111720 XM_014106808 XM_014106900
XM_014114400 XM_014109288 XM_548376 XM_014122143 XM_014114395 XM_005637547 XM_014116271 XM_014107558 XM_014118837 XM_005623651 XM_014110433 XM_014114407 XM_532002 XM_014117524 XM_005639937 XM_014112605 XM_543050 XM_005637655 XM_547338 XM_003435468 XM_005622029 XM_005619807 XM_005638156 XM_845605 XM_014119796
XM_014106384 XM_014110769 XM_005629406 XM_005636994 XM_005623360 XM_005622437 XM_005619075 XM_014110862 XM_538668 XM_014116056 XM_014112602 XM_014115221 XM_005615517 XM_005638028 XM_014118109 XM_005622377 XM_003435469 XM_005640827 XM_005637548 XM_014121546 XM_005631106 XM_005638945 XM_014119576 XM_534109 XM_005619467
XM_005624833 XM_014122433 XM_005623650 XM_005639819 XM_014121403 XM_014114397 XM_014117165 XM_014119502 XM_014111722 XM_014115890 XM_014113373 XM_014109816 XM_005624463 XM_014119612 XM_014106906 XM_005623742 XM_005635492 XM_005638541 XM_014116432 XM_014109953 XM_014113409 XM_014122728 XM_014111762 XM_014106787 XM_014121405
XM_014118028 XM_853866 XM_005639439 XM_532236 XM_014117769 XM_014106710 XM_014113707 XM_005635494 XM_014112288 XM_005638006 XM_003639531 XM_014117525 XM_005625009 XM_014122746 XM_014106809 XM_005632004 XM_014116129 XM_014122467 XM_543456 XM_014106331 XM_014122454 XM_014111107 XM_014122443 XM_005641008 XM_014121432
XM_014112798 XM_005639934 XM_005641885 XM_005619755 XM_005638027 XM_014107403 XM_014112791 XM_544134 XM_014108778 XM_014114416 XM_014122410 XM_014115892 XM_005630076 XM_014112604 XM_005635616 XM_005639821 XM_005626458 XM_014117509 XM_014110766 XM_005640199 XM_014106781 XM_844339 XM_014116055 XM_014109378 XM_014121402
XM_005625132 XM_005630077 XM_014109955 XM_005631787 XM_014116665 XM_014117435 XM_005626454 XM_005620083 XM_014107155 XM_005625014 XM_005626452 XM_014117901 XM_014110768 XM_014109734 XM_005627034 XM_005638060 XM_005635912 XM_005626639 XM_014109092 XM_014106780 XM_005636120 XM_014115218 XM_014116058 XM_014109733 XM_005634752
XM_014121404 XM_537442 XM_014110369 XM_005626638 XM_014106525 XM_005635615 XM_005626455 XM_005631782 XM_005626456 XM_005631785 XM_005626094 XM_843876 XM_014106817 XM_005620084 XM_544163 XM_005621401 XM_005622810 XM_005627674 XM_014115121 XM_014114535 XM_014106785 XM_014110344 XM_014116127 XM_005638474 XM_014111322
XM_005635913 XM_014120496 XM_014111095 XM_014114405 XM_014122747 XM_859534 XM_014114399 XM_543764 XM_005626457 XM_005630200 XM_005634515 XM_542656 XM_005628348 XM_014115409 XM_014119572 XM_014117523 XM_014106980 XM_014107959 XM_014108580 XM_014115665 XM_545210 XM_535270 XM_005624050 XM_005625011 XM_014106790
XM_848173 XM_005635488 XM_005630075 XM_014106783 XM_014112601 XM_014111098 XM_014115895 XM_014112603 XM_005629384 XM_005638944 XM_014107329 XM_005624306 XM_005641004 XM_005627039 XM_850902 XM_014108288 XM_005627424 XM_005627425 XM_014117770 XM_005623648 XM_014114393 XM_005638007 XM_014106907 XM_014112795 XM_014117086
XM_005641559 XM_534241 XM_014112239 XM_014118843 XM_014120343 XM_014112606 XM_547497 XM_005626636 XM_005618223 XM_014107953 XM_014117517 XM_005618246 XM_005638159 XM_014111703 XM_014118908 XM_005632281 XM_014107954 XM_014106908 XM_005621399 XM_014107660 XM_014115888 XM_014107557 XM_005638758 XM_859339 XM_014112289
XM_005629169 XM_014112248 XM_014112849 XM_014116128 XM_014114536 XM_850887 XM_014118899 XM_014116944 XM_014119426 XM_014116051 XM_005639441 XM_014115217

microRNA: cfa-miR-23b
